# 5'-(N(7)-methylguanosine 5'-triphospho)-[mRNA] hydrolase activity

Organism: Caenorhabditis elegans
Source: Gene Ontology annotations
Aspect: molecular function
Evidence codes: EXP inferred from experiment; IBA biological aspect of ancestor; IEA electronic annotation

Catalysis of the reaction: a 5'-end (N7-methyl 5'-triphosphoguanosine)-ribonucleoside in mRNA + H2O = a 5'-end phospho-ribonucleoside in mRNA + N7-methyl-GDP + H+.

Genes annotated directly (1):
- dcap-2 (m7GpppN-mRNA hydrolase dcap-2): enables, EXP PMID:16199859; IEA; IBA

Identifier: GO:0140933
Synonyms: m(7)GpppN-mRNA hydrolase activity
Parent terms: is a pyrophosphatase activity
